Organism: Homo sapiens
Source: Enrichr library Rare Diseases AutoRIF ARCHS4 Predictions
Set type: genes associated with a disease
Resource: https://amp.pharm.mssm.edu/geneshot/

Genes (200):
TGFB1, HLA-A, MYO1G, SPI1, TLN1, RELT, CHMP4B, NFKB2, CTDSP1, ANAPC2, CHST11, PLEKHO1, NLRC5, ELF4, ISY1-RAB43, ARAP1, PIK3CD, MGAT1, RIN3, MOB3C, TEP1, RAB35, HCLS1, NCF2, CYBA,
DOK3, RELB, IL4R, LCP1, WDR81, TNFRSF14, GRN, NCF1B, TNFRSF1B, TBC1D2B, VASP, PRKCD, TRAF1, LILRB3, PPP1R18, LRP10, CCR5, SIRPA, ARRB2, GMIP, CRTC2, FURIN, GRAMD1A, DOCK2, PTK2B,
NADK, USF2, TLR2, TOM1, PARVG, SUN2, MYO9B, ZNF710, DHX58, TFEB, NBEAL2, HLA-B, STK40, PLEKHO2, FGR, MAPKAPK2, HELZ2, ARHGAP30, CD53, HLA-DRB1, SLC15A3, RNF19B, WIPF1, PTPN6, IL10RA,
GBP2, DENND4B, SMAP2, IRF7, SH3BP1, TNIP1, TYK2, STAT6, KHNYN, ARHGEF1, OSCAR, ADORA2A, ARHGAP45, WAS, LILRB2, NRROS, HCK, EHD1, FCGRT, NINJ1, EHBP1L1, PARP10, RHOG, CTSZ, STXBP2,
ANXA11, AP5B1, BCL3, EMILIN2, ARHGEF2, CYTH4, VAV1, TICAM1, TRAPPC10, NOD2, STAT5A, HLA-E, CLASRP, UPF1, PIM3, ITGAX, NCF1, TNFAIP2, TAP1, ZC3H12A, FBRS, FMNL1, GNAI2, ARHGAP4, IRF5,
IRF1, LCP2, ADAM8, PRMT2IP, TMEM127, SECTM1, FERMT3, LRCH4, LAPTM5, ICAM1, PPP6R1, AP5Z1, MAP2K3, OAS2, APOBR, NUCB1, PILRA, LSP1, UBALD2, ARHGAP27, THEMIS2, RAPGEF1, CEBPB, SHKBP1, NFKBIE,
STX11, SIPA1, GRK6, PIK3AP1, OGFR, RPS6KA1, LGALS9, GPSM3, PFKFB3, AMPD3, ELL, PIK3R5, TRIM25, PTPN1, TMC6, NFKB1, EML3, GAK, SEPTIN9, CORO1A, CSK, PLEKHM2, TYMP, KLF13, SBNO2,
PPM1M, PLCB2, LITAF, DNM2, MX2, RASSF5, CCR1, UNC93B1, SIGLEC9, TCIRG1, NCKAP1L, CH507-9B2.1, LYN, LILRB1, DCAF15, EFHD2, TMEM259, SIGLEC1, ADGRE5, CD4, SQOR, NCF1C, CYTH1, MAN2B1, GRK2

Gene set: Plasma cell leukemia
